GO term: aldehyde catabolic process
Species: Xenopus tropicalis
Database: Gene Ontology annotations
Description: The chemical reactions and pathways resulting in the breakdown of aldehydes, any organic compound with the formula R-CH=O.
Identifier: GO:0046185
Synonyms: aldehyde breakdown; aldehyde catabolism; aldehyde degradation
Parent terms: is a aldehyde metabolic process; is a catabolic process
Child terms with annotated genes: glyoxylate catabolic process (1); formaldehyde catabolic process (3); methylglyoxal catabolic process (4)
Aspect: biological process
Evidence codes: IBA biological aspect of ancestor; IEA electronic annotation

Genes annotated directly (2):
- aldh2 (aldehyde dehydrogenase 2 family member): involved in, IBA
- akr1a1 (aldo-keto reductase family 1, member A1 (aldehyde reductase)): acts upstream of or within, IEA

Further genes annotated to more specific terms (8):
- adh4 (alcohol dehydrogenase 4 (class II), pi polypeptide)
- adh5 (alcohol dehydrogenase 5 (class III), chi polypeptide)
- agxt2 (alanine--glyoxylate aminotransferase 2)
- esd (esterase D)
- gatd1 (glutamine amidotransferase class 1 domain containing 1)
- hagh (hydroxyacylglutathione hydrolase)
- haghl (hydroxyacylglutathione hydrolase like)
- pnkd (PNKD, MBL domain containing)
